Disease: dysgerminoma
Species: Drosophila melanogaster
Database: Alliance of Genome Resources disease annotations
Description: A germ cell cancer that derives from cells that give rise to egg cells.
Identifier: DOID:4441
Synonyms: disgerminoma; disgerminomas; dysgerminomas
Parent terms: is a ovarian cancer; is a germinoma
Evidence codes: IEA electronic annotation

Associated genes (6):
- Np (Notopleural): marker via orthology, IEA based on ST14 (Hsa)
- Pvr (PDGF- and VEGF-receptor related): implicated via orthology, IEA based on KIT (Hsa)
- htl (heartless): implicated via orthology, IEA based on FGFR2 (Hsa)
- btl (breathless): implicated via orthology, IEA based on FGFR2 (Hsa)
- Sb (Stubble): marker via orthology, IEA based on ST14 (Hsa)
- wit (wishful thinking): marker via orthology, IEA based on AMHR2 (Hsa)
